Organism: Mus musculus
Source: MSigDB 2026.2.Mm, Mammalian Phenotype Ontology

Members (436):
Lsamp, Cyp17a1, Nrcam, Gigyf1, Fmr1, Zmym2, Adora2a, Gusb, Snap91, Cux1, Cadps2, Nbea, Gpr88, Kcnj6, Maoa, Pink1, Prss12, Gnao1, Col6a5, Pex5l, Espn, Ntan1, Hyal2, Prlr, Arx,
Cmya5, Rnf180, Arhgap10, Mybl1, Iglon5, Ube3b, Npas3, Syn3, Strbp, Ophn1, Ube2q1, Kdm5c, Cpap, Mbd5, Sptbn4, Supt16, Mag, Shank1, Orai1, Glrb, Lrp4, Agtpbp1, Mitf, Foxb1, Syn1,
Gcnt4, Hdac4, Itpr3, Dmrta1, Hivep2, Zfp521, Ncoa7, Rorb, Arv1, Tusc2, Nr2e1, Crhr2, Plin2, Trap1, Trpm2, Srpx2, L1cam, Dlgap2, Magel2, Miga2, Irs2, Ntrk1, Kptn, Gria1, Dvl1,
Spata13, Gnpat, Olfm1, Pmp22, Rgs4, Syn2, Pcdh15, Csk, Fmn2, Syngap1, Cacng8, Grm1, Prickle1, Nmbr, Ptprf, Hnf1a, Lpar5, Afap1, Akr1c14, Eif4g1, Slc24a3, Dll3, Arid5b, Iqsec2, Clic5,
Adnp, Aff4, Mapk8ip2, Fuom, Kalrn, Nsf, Tbx1, Septin5, Mc5r, Tbr1, Bdnf, Trim67, Hmga2, Nek8, Chst8, Sipa1l1, Plau, Dlx5, Nipal3, Csf1, Gdi1, Ar, Adcyap1, Usp46, Ddc,
Comt, Kcna1, Grin2b, Grin3b, Jakmip1, Tnfsf11, Taok1, Tmie, Npy4r, Trappc9, Ccdc28b, Frrs1l, Chrm2, Mapt, Spock3, Oxt, Map6, Tcf4, Gnb1, Maged1, Zeb1, Vmn2r53, Chst1, Cbarp, Ggt1,
Lrrtm1, Dock7, Cntnap2, Kirrel3, Apba2, Nrxn2, Braf, Ddo, Drd2, Lin28a, Xrcc5, Ldoc1, Col5a2, Crebbp, Ocln, Tmprss9, Chst3, Sftpb, Dyrk1a, Ptger1, Ebf2, Tcf20, Edn3, Mest, Jund,
C9orf72, Dscam, Wfs1, Peg3, Adamtsl2, Lepr, Rtn4r, Ccnd1, Sh3rf2, Dnajc30, Gabrb3, Grn, Lrfn2, Lrrc7, Stx1a, Arhgef10, Tph2, Frmd5, Crebrf, Gprasp2, Slc7a7, Nsdhl, Afp, Lhcgr, Caskin1,
Pak2, Htt, Ptpra, Atp13a2, Egr1, Esr2, Ctnna2, Gstm1, Nlgn4l, Slc6a1, Slc9a9, Nr2f1, Mcoln3, Pomc, Cnr1, Fos, Gria4, Glb1, Arid1b, mt-Nd6, Pah, Chd8, Vmn2r65, Ube3a, Cttnbp2,
Ehmt1, Whrn, Vrk3, Arhgap32, Thra, Cyp19a1, Klhl17, Zic2, Mecp2, Vps13a, Hoxb2, Il5, Oca2, Chd7, Pde10a, Gng8, Nkx3-1, Kiss1r, Brd7, Trpc2, Camk2b, Pgr, Dlgap1, Edaradd, Bbs1,
Hr, Nat8l, Bbs4, Galr3, Npy1r, Avpr1b, Tkt, Vmn2r116, Apoe, Tsc2, Disc1, Prex1, Tpgs1, Iftap, Lmtk3, Dgcr8, Lrtm2, Adgrl1, Gtf2ird1, Tgm4, Wdr45, Hgsnat, Nlgn1, Slc35c1, Fgfr2,
Tuba1a, Khdrbs1, Myt1l, Ccdc157, Mgat5, Nlgn3, Pten, Bex3, Selenop, Mdk, Per2, Mgat2, Shank2, Ing1, Gad2, Pate4, Trp73, Tfap2a, Ndufs4, Csmd3, Aebp1, Cacna1b, Adcy3, Rnf213, Esr1,
Semg1, Cacna1c, Cdh2, Spta1, Cacna1a, Cdh23, Neurl1a, Rora, Cdkl5, Slc12a2, Scn1a, Nos1, Htr1b, Grid2, Pqbp1, Safb, Il6, Sox1, Rims2, Phf6, Shank3, Tafa3, Irs4, Slc18a3, Dlg4,
Eid1, Svbp, Phf21b, Lama2, Oprm1, Mpzl3, Vmn2r115, Inhbb, Csf1r, Ambp, Myo7a, Aplnr, Camk2a, Cplx1, Brinp1, Gnal, Fign, Scn2a, Chmp4c, Grb7, Mir501, Epha4, Lgals1, Dcaf8, Hexb,
Pcm1, Ank2, Mbp, Oxtr, Lgals3, Cspg5, Etv5, Nacc1, Ucn3, Tle5, Mocos, En2, Mir592, Pogz, Cacna2d2, Apc, Hnrnph2, Srgap3, Xrcc6, Hnf4g, Elfn2, Fev, Cort, Atp1a2, Hnmt,
Kif3b, Nhlh2, Lgi4, Myg1, Kcnn2, Gatad2b, Eif4ebp2, Bckdk, Wwox, Slc6a3, Reln, Cul3, Sirt1, Capza2, Six6, Anxa4, Nexmif, Ap3b1, Slitrk4, Crtc1, Dlgap4, Mchr1, Grm7, Avpr1a, Fosb,
Pianp, Fyn, Grpr, Rab39b, Grin1, Pde11a, Sp4, Garem2, Dgki, Ciz1, Pcdh9, Chrnb2, Arsk, Gabrd, Tpst1, Npepps, Rims1, Sirt6, Atp2b1, Gabra1, Vegfa, Tsc1, Pbx4, Kcnt1, Src,
Dnmt3a, Sctr, Nfix, Tomt, Tbx15, Nags, Nrxn1, Srr, Rln3, Slc6a4, Mbd2

Set: MP_ABNORMAL_SOCIAL_CONSPECIFIC_INTERACTION_BEHAVIOR
deviation of the normal behavior of animals towards each other
Exact source: MP:0002557
